Organism: Homo sapiens
Source: Harmonizome dataset Reactome Pathways
Set type: pathway
Association: protein-pathway associations from curated pathways
Measurement: association by literature curation

Genes (14):
ADAM10, ADAM17, DLL1, DLL4, JAG1, JAG2, NOTCH1, NOTCH2, NOTCH3, NOTCH4, RPS27A, UBA52, UBB, UBC

Gene list: Receptor-ligand binding initiates the second proteolytic cleavage of Notch receptor
Link: http://www.reactome.org/PathwayBrowser/#/R-HSA-156988
